# WDR26

Organism: Homo sapiens
Source: miEAA, miRTarBase mature

microRNAs (67):
hsa-miR-514b-3p hsa-miR-29a-3p hsa-miR-6833-5p hsa-miR-1263 hsa-miR-5197-3p hsa-miR-548l hsa-miR-3913-3p hsa-miR-92a-3p hsa-miR-6768-5p hsa-miR-466 hsa-miR-595 hsa-miR-655-5p hsa-miR-3200-5p hsa-miR-30e-5p hsa-miR-150-3p hsa-miR-16-1-3p hsa-miR-29b-3p hsa-miR-708-3p hsa-miR-548x-5p hsa-miR-6844 hsa-miR-877-3p hsa-miR-183-3p hsa-miR-376b-5p hsa-miR-4687-5p hsa-miR-455-5p
hsa-miR-514a-3p hsa-miR-8056 hsa-miR-4495 hsa-miR-3941 hsa-miR-19a-3p hsa-let-7b-5p hsa-miR-548aj-5p hsa-miR-1468-3p hsa-miR-6809-3p hsa-miR-4722-3p hsa-miR-4790-3p hsa-miR-548f-5p hsa-miR-6747-3p hsa-miR-4635 hsa-miR-6727-3p hsa-miR-548g-5p hsa-miR-4452 hsa-miR-222-5p hsa-miR-5003-3p hsa-miR-183-5p hsa-miR-5092 hsa-miR-93-5p hsa-miR-19b-3p hsa-miR-4672 hsa-miR-3065-3p
hsa-miR-4766-5p hsa-miR-6086 hsa-miR-140-3p hsa-miR-4753-3p hsa-miR-4659b-5p hsa-miR-484 hsa-miR-29c-3p hsa-miR-3691-5p hsa-miR-377-5p hsa-miR-4282 hsa-miR-4659a-5p hsa-miR-376c-5p hsa-miR-130b-5p hsa-miR-4752 hsa-miR-548aw hsa-miR-548n hsa-miR-489-3p
